esc/e(z) complex
Homo sapiens, Harmonizome dataset COMPARTMENTS Curated Protein Localization Evidence Scores

A multimeric protein complex that can methylate lysine-27 and lysine-9 residues of histone H3. In Drosophila the core subunits of the complex include ESC, E(Z), CAF1 (NURF-55) and SU(Z)12. In mammals the core subunits of the complex include EED, EZH2, SUZ12 and RBBP4. (Gene Ontology, GO_0035098)

Set type: cellular component
Association: protein-cellular component associations by integrating evidence from manual literature curation
Measurement: association by literature curation

Genes (10):
EED RBBP4 RBBP7 SUZ12 EZH2 EZH1 HDAC2 AEBP2 MTF2 PHF19
